Organism: Homo sapiens
Source: Enrichr library Jensen COMPARTMENTS
Set type: proteins located in a subcellular compartment
Resource: http://compartments.jensenlab.org/

Genes (20):
- ACADM (acyl-CoA dehydrogenase medium chain)
- APEH (acylaminoacyl-peptide hydrolase)
- CASP1 (caspase 1)
- CCL7 (C-C motif chemokine ligand 7)
- CD2 (CD2 molecule)
- CD33 (CD33 molecule)
- CD37 (CD37 molecule)
- CD84 (CD84 molecule)
- CEACAM6 (CEA cell adhesion molecule 6)
- COASY (Coenzyme A synthase)
- HBM (hemoglobin subunit mu)
- MEFV (MEFV innate immunity regulator, pyrin)
- MT-TI (mitochondrially encoded tRNA isoleucine)
- NAT2 (N-acetyltransferase 2)
- NMNAT1 (nicotinamide nucleotide adenylyltransferase 1)
- NMNAT2 (nicotinamide nucleotide adenylyltransferase 2)
- NMNAT3 (nicotinamide nucleotide adenylyltransferase 3)
- PANK1 (pantothenate kinase 1)
- RAB7A (RAB7A, member RAS oncogene family)
- SIRT2 (sirtuin 2)

Set: Adenylyltransferase complex
